GO term: transcription-dependent tethering of RNA polymerase II gene DNA at nuclear periphery
Species: Macaca mulatta
Database: Gene Ontology annotations
Description: The chromosome organization process in which the DNA sequence containing a gene transcribed by RNA polymerase II is maintained in a specific location at the nuclear periphery. In S. cerevisiae, this process involves cis-acting DNA sequences such as the TATA box and upstream activating sequence (UAS) elements, trans-acting transcriptional activators, and also the 3'-UTR of the transcript.
Identifier: GO:0000972
Parent terms: is a chromosome organization
Child terms with annotated genes: post-transcriptional tethering of RNA polymerase II gene DNA at nuclear periphery (4)
Aspect: biological process
Evidence codes: IBA biological aspect of ancestor; IEA electronic annotation

Genes annotated directly (4):
- LDB1 (LIM domain binding 1): involved in, IEA
- NUP133 (nucleoporin 133): involved in, IBA
- NUP155 (nucleoporin 155): involved in, IBA
- RAE1 (ribonucleic acid export 1): involved in, IBA

Further genes annotated to more specific terms (4):
PCID2, NUP107, NUP98, NUP160
